Disease: atrial standstill 2
Species: Homo sapiens
Database: Rat Genome Database disease ontology annotations
Description: A heart conduction disease that is characterized by a transient or permanent absence of electrical and mechanical atrial activity and has material basis in homozygous mutation in the NPPA gene on chromosome 1p36.
Identifier: DOID:0080663
Synonyms: ATRST2
Parent terms: is a autosomal recessive disease; is a heart conduction disease; is a Atrial Dilation and Standstill
Evidence codes: IAGP association of genotype and phenotype

Genes annotated directly (2):
- NPPA (natriuretic peptide A): IAGP from OMIM
- SCN5A (sodium voltage-gated channel alpha subunit 5): IAGP from ClinVar PMID:23424222
